Structure: yolk sac cavity
Species: Mus musculus
Database: Alliance of Genome Resources curated wild-type expression
Identifier: EMAPA:16055
Parent terms: is a extraembryonic component cavity
Aspect: anatomical structure

Genes expressed here (2):
- Pdgfra (platelet derived growth factor receptor, alpha polypeptide): (TS11, RNA in situ) PMID:1451656
- Adm (adrenomedullin): (TS11, immunohistochemistry) PMID:9808778; (TS09, immunohistochemistry) PMID:9808778
